Organism: Homo sapiens
Source: MSigDB 2026.2.Hs, GO biological process

Members (28):
CAPRIN1 CNOT4 CNOT7 DCP1A DCP1B DCP2 DCPS DDX6 DXO EDC3 EDC4 EIF4ENIF1 LSM1 LSM2 LSM3 LSM4 LSM5 LSM6 LSM7 NUDT12 NUDT16 NUDT17 NUDT3 PATL1 PATL2
PNRC2 XRN1 ZFP36

Gene set: GOBP_RNA_DECAPPING
RNA decapping
Exact source: GO:0110154
